Organism: Saccharomyces cerevisiae S288C
Source: Gene Ontology annotations
Aspect: molecular function
Evidence codes: EXP inferred from experiment; IBA biological aspect of ancestor; IEA electronic annotation; ISS sequence or structural similarity; NAS non-traceable author statement

Genes annotated directly (5):
- DNF3 (aminophospholipid-translocating P4-type ATPase DNF3): enables, IEA; IBA
- NEO1 (aminophospholipid-translocating P4-type ATPase NEO1): enables, IEA; IBA; ISS PMID:12221123
- DRS2 (aminophospholipid-translocating P4-type ATPase DRS2): enables, EXP PMID:19805341; EXP PMID:24045945; IEA; IBA
- DNF1 (aminophospholipid-translocating P4-type ATPase DNF1): enables, IEA; IBA
- DNF2 (aminophospholipid-translocating P4-type ATPase DNF2): enables, IEA; IBA

Complexes and other annotated entities (5):
- DNF1-LEM3 P4-ATPase complex: enables, NAS PMID:16600184
- DNF2-LEM3 P4-ATPase complex: enables, NAS PMID:16452632
- DNF3-CRF1 P4-ATPase complex: enables, NAS PMID:28057802
- DRS2-CDC50 P4-ATPase complex: enables, NAS PMID:19411703
- NEO1-DOP1-MON2 golgi transporter complex: enables, NAS PMID:35388894

Further genes annotated to more specific terms (3):
- CDC50 (aminophospholipid translocase regulatory protein CDC50)
- LEM3 (Lem3p)
- RFT1 (glycolipid translocation protein)

GO term: ATPase-coupled intramembrane lipid carrier activity
Catalysis of the movement of lipids from one membrane leaflet to the other, driven by ATP hydrolysis. This includes flippases and floppases.
Identifier: GO:0140326
Parent terms: is a intramembrane lipid carrier activity; is a ATP-dependent activity
Child terms with annotated genes: flippase activity (7); floppase activity (6)
